Organism: Homo sapiens
Source: Rat Genome Database disease ontology annotations
Evidence codes: EXP inferred from experiment; IAGP association of genotype and phenotype; ISS sequence or structural similarity

Genes annotated directly (1):
- TP63 (tumor protein p63): EXP from CTD PMID:19239083; IAGP from ClinVar; IAGP from OMIM; 8 more

Disease: ankyloblepharon-ectodermal defects-cleft lip/palate syndrome
An ectodermal dysplasia that is characterized by ankyloblepharon filiforme adnatum and cleft lip and palate, and that has material basis in heterozygous mutation in the tumor protein p63 (TP63) gene on chromosome 3q27.
Identifier: DOID:0090119
Synonyms: AEC syndrome; ANKYLOBLEPHARON-ECTODERMAL DEFECTS-CLEFT LIP/PALATE; Ankyloblepharon-Ectodermal Defects-Cleft Lip and Palate Syndrome; Ankyloblepharon-Ectodermal Defects-Cleft Lip-Cleft Palate; Hay-Wells syndrome; Hay-Wells syndrome dominant form
Parent terms: is a autosomal dominant disease; is a ectodermal dysplasia; is a cleft palate; is a Eye Abnormalities; is a cleft lip
